positive regulation of presynapse assembly
Homo sapiens, Gene Ontology annotations

Any process that activates or increases the frequency, rate or extent of presynapse assembly.

Identifier: GO:1905608
Synonyms: positive regulation of presynapse biogenesis; positive regulation of presynaptic terminal assembly; up regulation of presynapse assembly; up regulation of presynapse biogenesis; up regulation of presynaptic terminal assembly; up-regulation of presynapse assembly
Parent terms: is a positive regulation of cellular component organization; is a regulation of presynapse assembly
Regulates: positively regulates presynapse assembly
Child terms with annotated genes: positive regulation of presynaptic active zone assembly (1)
Aspect: biological process
Evidence codes: ISS sequence or structural similarity

Genes annotated directly (1):
- MIR431 (microRNA 431): involved in, ISS (occurs in hippocampal neuron)

Further genes annotated to more specific terms (1):
- NRXN1 (neurexin 1)
